Organism: Homo sapiens
Source: Harmonizome dataset Rummagene Transcription Factor Associations 2026
Set type: transcription factor
Association: gene-transcription factor associations from automated text-mining of biomedical literature
Measurement: association by text-mining

Genes (53):
ADAM9 AFF1 ARHGEF25 BDNF CAND2 CCDC178 CHGB CLOCK DIAPH1 DLK2 DZIP1 ENO1 ENY2 FAM111B GJB7 IMPDH2 INTS5 INTS8 LCORL MAFF MAP2K3 MATN1 MLEC MYL6B NDUFA8
NLK NPTX2 PARP2 PCNT PPP2R2A PPP4R3A PRKAB2 PROS1 PTEN RAB43 SCFD1 SIRT7 SORD TIMP1 TMEM25 TMEM65 TNRC6A TSC22D1 TYMP UBE2B UBE2G1 UBR5 VTA1 WDR88 YTHDF2
YY2 ZBTB39 ZDHHC20

Set: PMC11462941-CAS-115-2947-s001.pdf-40-RFX3_RFX3
Study: PMC11462941
